Organism: Mus musculus
Source: Alliance of Genome Resources disease annotations
Evidence codes: IEA electronic annotation

Associated genes (1):
- Tnnt1 (troponin T1, skeletal, slow): implicated via orthology, IEA based on TNNT1 (Hsa)

Disease: nemaline myopathy 5C
A nemaline myopathy that has material basis in autosomal dominant inheritance of a homozygous or compound heterozygous mutation in the TNNT1 gene on chromosome 19q13.
Identifier: DOID:0081375
Synonyms: NEM5C; NEMALINE MYOPATHY 5C, AUTOSOMAL DOMINANT
Parent terms: is a autosomal dominant disease; is a nemaline myopathy 5
